cellular response to glucose stimulus
Xenopus tropicalis, Gene Ontology annotations

Any process that results in a change in state or activity of a cell (in terms of movement, secretion, enzyme production, gene expression, etc.) as a result of a glucose stimulus.

Identifier: GO:0071333
Parent terms: is a intracellular glucose homeostasis; is a response to glucose; is a cellular response to hexose stimulus
Child terms with annotated genes: glucose mediated signaling pathway (1); insulin secretion involved in cellular response to glucose stimulus (3)
Aspect: biological process
Evidence codes: IBA biological aspect of ancestor; IEA electronic annotation; ISS sequence or structural similarity

Genes annotated directly (5):
- igf1r (insulin like growth factor 1 receptor): involved in, IBA
- pck1 (phosphoenolpyruvate carboxykinase 1): involved in, IBA
- pck2 (phosphoenolpyruvate carboxykinase 2 (mitochondrial)): involved in, IBA
- slc39a14 (solute carrier family 39 (zinc transporter), member 14): acts upstream of or within, ISS
- cyp7a1 (cytochrome P450 family 7 subfamily A member 1): acts upstream of or within, IEA

Further genes annotated to more specific terms (4):
- ptprn (protein tyrosine phosphatase receptor type N)
- ptprn2 (protein tyrosine phosphatase receptor type N2)
- selenot (selenoprotein T)
- usf1 (upstream transcription factor 1)
